Organism: Caenorhabditis elegans
Source: TF2DNA, genes with a predicted binding site upstream (part 4 of 4)

Predicted targets, continued:
F36H12.16, srbc-78, tbx-38, F25H5.10, ptrg-1, htrl-1, Y50D4B.4, F46B6.10, C34E11.4, F38B6.4, C07E3.9, glrx-5, F40H3.1, vps-16, madf-5, srh-136, faah-2, F19G12.4, B0205.13, lelo-3, R10E4.7, F54D5.15, bgal-1, clc-12, ife-4,
C50E3.5, Y59A8B.26, str-57, T02G5.11, epac-1, C47E8.11, C23H4.6, delm-2, egg-4, ferl-1, T22C8.3, T16A9.5, papl-1, col-187, srg-32, spdl-1, F49D11.2, C33G3.5, F31B9.4, Y53C12A.7, tsfm-1, F59D12.5, fbxa-150, sto-6, prg-1,
scpl-4, srd-17, T26C11.3, pqm-1, F10A3.16, Y9C2UA.2, C27B7.9, arx-4, smg-6, sqst-3, col-37, F01G12.6, spp-24, K05B2.4, metr-1, C14C6.7, grd-1, C16C8.21, srx-88, W02B3.7, Y19D10B.4, srv-9, M151.3, srh-4, ddr-2,
asp-15, srbc-16, srh-166, zig-11, C06E7.2, F49F1.8, 21ur-14916, C08F8.2, dnj-11, C09G9.1, Y19D10A.6, coq-1, str-83, ptr-19, prx-2, B0454.8, srt-54, lro-1, Y49A10A.2, calu-2, set-27, him-10, K10G4.3, spg-7, F40H3.6,
ncx-6, srg-20, W08F4.11, F43H9.3, K05F1.8, C47E12.13, K08D10.10, dod-17, wrm-1, F55D1.1, cogc-3, ZK637.15, str-112, cdr-3, R09F10.1, cyp-14A4, Y70C5A.4, mina-1, srw-24, M7.12, cdc-6, F55E10.4, tig-3, myo-5, smcl-1,
E04D5.4, pak-2, ipla-1, ubc-16, fbxa-190, T04C12.9, C01H6.4, F23G4.1, H20J04.7, nhr-285, ifas-3, nspa-5, fip-5, nhr-177, Y43F11A.1, Y59E9AR.9, C45G9.14, glrx-22, irg-5, marc-6, B0478.3, trim-21, F22E5.6, T01G6.10, R08A2.1,
gtnt-44, F58D5.9, tmed-10, F21H7.12, T28A8.2, C01H6.3, F23C8.8, alh-9, D2030.8, T04F8.7, F33A8.4, fbxa-74, ZK1127.6, irld-60, C25H3.15, C34C6.10, sel-11, T05A8.8, fbxa-196, F23D12.1, Y45G12C.10, emc-1, C06E1.11, srsx-16, C33B4.5,
ZC477.7, F36D1.12, sre-12, ptr-15, nduf-7, mans-1, mec-15, C03B1.9, C12D12.1, T15B7.10, F56F4.8, snb-7, lrpr-1, CC8.3, dnj-4, fbxc-33, srbc-24, pid-3, bath-42, K10D6.4, pyk-1, Y50D7A.8, srh-169, brc-2, Y54G2A.28,
M05B5.1, srw-108, lgc-5, T08E11.8, C33H5.1, C38C10.3, sre-52, sri-74, mrps-17, F57C2.4, Y46H3C.6, B0281.1, E02H4.6, Y57G11C.499, cpna-2, oac-9, tbx-35, nft-1, T28A8.6, sph-1, ascc-1, sru-27, vamp-7, T05E12.9, golg-2,
mttu-1, Y1A5A.1, evl-18, gly-2, F32B5.3, rbmx-2, col-163, F53B6.13, ent-3, Y75B8A.7, R13D7.2, fbxc-12, str-68, Y55B1AL.1, prp-21, srx-34, T06E6.1, acox-1.3, sike-1, T10E9.5, dhs-7, bmy-1, C31E10.4, dod-18, C45B11.8,
npax-1, samp-1, Y59A8B.8, irld-34, K04H4.5, unc-104, Y57G11C.7, gpdh-3, sra-2, patr-1, col-45, Y43F4B.10, map-1, C35E7.3, brc-1, inx-16, Y116A8B.4, str-125, nhr-184, F22G12.8, srx-80, sri-57, drd-5, T02H6.1, ddo-1,
F23A7.4, K06A5.2, C34D10.1, fbxb-52, ZK177.3, rml-5, C06C6.6, R09B5.11, F56D5.5, pals-6, npr-16, K11H12.5, nhr-95, spp-4, K09C4.5, nstp-1, srbc-25, Y116A8C.465, H32K16.2, F13H10.5, C50C3.5, T05C12.1, C53D6.6, F35D11.1, ZK1128.3,
F46C5.4, fbxb-75, srx-65, gldi-1, snf-8, dct-14, pif-1, F54D12.10, T19C4.1, egl-3, col-55, nte-1, F52D10.4, srbc-51, srh-123, decr-1.1, Y37A1A.4, srx-96, F54D5.2, cyn-5, msd-2, ctsa-4.1, nssp-81, C45G9.4, cox-6C,
F32B5.2, prdx-3, T04A8.8, F38H4.6, K12B6.11, nep-14, col-126, bmk-1, F23F1.5, C35B1.4, col-63, abu-15, T02D1.4, F52A8.1, akir-1, F09E5.12, srw-48, srz-48, H12I19.8, lys-9, Y39B6A.25, lgc-25, mys-4, B0035.13, nhr-91,
E_BE45912.2, dnc-1, T16H12.2, rpia-1, C23G10.10, irld-50, gtnt-53, tat-2, T01D1.5, ztf-11, C54D1.7, F08F8.7, R11.3, Y43F8B.14, T22B3.3, T17H7.7, mltn-12, bcl-7, pugs-6, srh-211, clec-64, C14B1.2, copd-1, algn-11, C16C10.8,
ceh-86, F43C11.5, wrt-8, ZC116.1, try-6, nhr-87, F42A6.5, C03B8.3, mce-1, C26D10.7, arrd-22, clec-128, srlf-17, aexr-2, F26A3.5, srg-14, msp-79, pals-9, C08B11.9, apc-2, gcy-2, scl-27, vet-6, glt-6, mrpl-19,
C10A4.7, F47C12.1, tsp-15, egl-17, lnp-1, rnh-1.1, sri-46, F53F4.16, T13A10.1, ZK757.10, F20D6.12, mboa-4, her-1, F42G4.7, R09D1.12, pelo-1, F59B10.3, hsr-9, Y39A1A.27, sups-1, R04B5.6, F37C12.14, nhr-180, Y43F8B.10, sel-5,
taf-12, lin-36, str-56, C04F12.6, T23F2.2, dgn-1, F14F7.4, C05C10.5, nlp-79, str-79, sra-7, srh-183, col-170, rpt-4, trul-1, H04M03.12, R07B1.6, tat-6, Y92H12A.2, Y42H9AR.5, fbxc-17, C30B5.2, taf-13, his-69, F56C11.5,
Y43F8B.15, C29F7.3, Y22D7AL.10, ZK470.4, cdr-2, pot-1, H29C22.1, nas-28, vms-1, Y44A6D.1, F22H10.1, R02E4.1, T02G5.4, K04G2.4, C10A4.2, BE10.3, C48B4.8, srbc-36, ZK697.14, B0303.14, str-204, Y113G7B.11, T22G5.1, mes-3, scrm-7,
R04A9.7, flh-1, xpb-1, mrpl-41, pei-1, memo-1, srsx-13, gon-4, sod-2, T01C3.11, C24D10.4, Y75B8A.18, F54D5.3, dhs-19, C27A7.8, Y17G7B.19, M01G5.1, rabs-5, Y92H12BR.4, C07A9.10, col-40, pup-2, atg-4.2, gpa-8, T28F4.1,
C06E2.9, dhs-29, snpn-1, Y71F9AM.8, srd-3, K11D12.12, ZC434.3, aos-1, C37E2.2, F11D11.4, spds-1, K08H2.4, gtf-2H3, pola-1, R09A8.5, tag-196, oac-32, srbc-6, ZK673.6, clec-109, Y4C6B.4, pqn-72, Y106G6H.13, flp-7, Y106G6A.4,
tag-276, T19D12.10, srt-71, srh-59, aex-5, mlcd-1, T24B8.7, C44C10.12, nhr-189, Y38F2AL.6, lars-1, Y55F3AM.13, mev-1, tipn-1, Y111B2A.9, R107.9, swt-7, ndub-2, Y97E10AR.3, lrp-1, srv-7, C25F6.8, rml-3, nkat-1, gpa-17,
pxf-1, grl-8, acdh-1, mks-6, F08B6.1, ptr-24, Y51H4A.22, skr-21, ubxn-4, T05A8.1, F46F5.12, T25B9.3, F31E8.4, aakg-4, F21H12.2, Y47D9A.5, uig-1, atp-1, msd-3, F36A2.10, efk-1, DY3.8, hse-5, emb-5, F43C11.4,
mif-4, abhd-5.2, K07E3.9, Y32B12C.1, ser-3, prdm-14, lem-3, K09C6.3, nssp-79, B0024.4, W05B5.1, utx-1, clec-221, srr-1, cye-1, gtnt-39, K03B8.8, F21C10.11, W03D8.5, F56B3.3, Y37E3.19, rbg-1, acs-22, sas-5, dos-3,
pals-37, grl-28, F16G10.3, T24H10.1, T24E12.11, mtl-2, ZK1010.10, cnd-1, gcn-1, lpd-5, mdmh-35, R08C7.11, C16E9.1, C05D11.5, C24H11.2, F59E11.7, acr-3, EEED8.15, srg-50, ekl-4, grl-31, ZC190.7, C10A4.10, Y19D10A.10, hrpk-1,
frpr-11, gsnl-1, C05E4.15, smf-3, C09H10.9, mrps-28, sru-24, Y54E2A.8, Y41E3.8, col-127, lpr-1, nhr-157, bca-2, vab-7, Y71A12B.11, str-5, T04B2.7, F54C8.7, ttr-44, sec-24.2, pkhm-2, srx-120, Y54F10BM.6, kmo-1, rps-7,
ZC204.13, add-2, age-1, prmt-4, R151.1, F23H11.7, srlf-3, tig-2, srz-58, dna-2, clec-58, 21ur-12337, Y45F10B.15, F14B8.6, Y51A2B.6, F37C4.4, T19D7.5, T12B5.14, fbxl-5, spig-9, phf-5, nmad-1, C31H5.4, F27E5.5, M03E7.2,
unc-37, rnp-6, Y50E8A.11, cyp-33E1, C11H1.7, chil-14, kqt-1, lgc-12, slc-17.4, egl-44, F19B10.1, orai-1, let-418, atgp-1, fbxa-89, srd-44, Y69H2.10, hot-6, C44C10.5, tlk-1, ZC455.1, Y43H11AL.1, sel-7, ceh-63, F41C6.2,
casc-3, str-200, T03F6.4, F59F5.4, F42C5.5, Y38C1AA.6, aco-2, F46B6.2, T27E7.4, clec-158, ZK813.1, acs-25, uba-5, degl-2, fbxa-184, taf-11.1, tre-5, srsx-26, eor-1, dab-1, scl-23, pis-1, nhr-205, mrps-23, srg-11,
Y37D8A.6, srd-65, fbxa-54, uaf-1, C26H9A.3, F58F12.3, H20E11.1, ZK858.6, str-82, C41A3.2, zipt-13, asp-2, nnt-1, Y105E8A.11, Y53F4B.18, plpp-1.2, ugt-59, sra-35, srbc-12, Y53C12A.8, T23B5.3, scl-5, tmd-2, eftu-2, ZK105.6,
gly-18, mstr-1, srz-82, ZK287.4, rpb-3, Y81G3A.1, H04D03.4, ZK353.3, C34F6.12, pptr-2, gkow-1, T10B11.8, sra-34, AH9.6, sfrp-1, pgp-5, R52.6, sri-18, sdz-9, cah-1, hlh-34, C12D5.10, clec-122, C09E8.1, srh-240,
str-92, Y17G7B.18, tag-307, C18F10.9, srh-51, H01G02.1, BAH-4, Y38H8A.4, C10C6.3, Y39A3A.4, frpr-6, pbs-6, nlp-91, irld-53, K01D12.8, nhr-234, F26F4.2, coa-6, C26D10.6, ifta-1, R06B10.2, che-7, srw-68, tpst-1, nstp-9,
C24F3.2, mans-3, hsp-17, cyp-31A3, che-14, R02F2.4, F22H10.5, emb-9, srh-133, T25B9.11, rpb-5, prp-8, str-37, lgc-49, shq-1, T20F10.5, klc-2, fat-2, srw-101, F58A6.9, W05B10.3, glb-17, str-205, Y45F3A.1, B0507.15,
trap-3, C17C3.3, lite-1, col-50, sri-20, Y45F10C.1, F44E7.12, Y18H1A.11, lab-2, T23F2.4, prp-4, F38A6.5, Y47D7A.3, H05O09.3, srv-17, srh-130, F54D11.4, plc-1, irld-21, ska-3, arrd-11, jud-4, madf-3, mltn-2, 21ur-13277,
txt-17, glr-5, B0310.2, C18D11.9, ZC190.5, T05E7.4, Y70C5B.1, ugt-24, F31D5.7, abu-5, rsa-1, K08D8.1, C29A12.6, nhr-73, Y73B6BL.27, spp-1, T22D1.18, prx-13, C04E6.5, C39B10.1, T22D1.2, T21E8.6, C41C4.9, srj-1, C35A5.11,
elpc-3, F32A5.8, pro-2, F39F10.4, hnd-1, K04C2.5, M02F4.3, asp-3, E01B7.2, F47D12.9, srh-222, F16B12.1, eat-20, F53C11.5, F32D1.7, T20B12.3, ztf-9, nhr-254, cest-31, ifas-1, F01E11.3, ven-1, F17C11.12, C50E10.2, T10B10.8,
ZK616.1, rpn-7, str-169, F55A3.2, lin-17, egg-3, Y71F9B.2, F02E9.10, Y110A7A.15, C04E6.4, Y105E8B.9, cyk-7, acdh-5, cnnm-2, T23D5.3, T12A7.6, irld-12, C27D6.11, mlt-4, zip-4, nspd-8, Y19D2B.1, srw-58, Y45F3A.8, F16G10.5,
T19H12.6, fbxb-16, ipgm-1, duxl-1, C05A9.2, C54F6.3, C52B9.4, C32F10.8, chil-7, F53F8.5, ufbp-1, F32D8.4, F46F5.5, ath-1, pals-14, W09D6.1, ZK1053.7, Y57G11A.4, cat-2, spcs-2, W08A12.3, E02C12.10, hel-1, srz-15, Y40B1B.7,
srj-32, dod-6, F54C9.7, F30F8.1, C15F1.1, sma-4, F11A1.2, H05C05.2, C24D10.9, C30G12.1, F52B5.2, fbxb-15, R13H4.7, M04D8.4, 21ur-2108, F46E10.2, Y53C12A.11, F56B3.9, shw-3, Y6E2A.7, F46B3.7, sre-1, Y26E6A.2, srd-54, Y54E10BL.3,
C03B1.5, F22H10.6, Y43F8C.9, crn-7, M01B2.12, ZK792.5, phf-14, C53C11.1, ces-1, gly-3, C56G2.4, tag-243, nhx-6, M02D8.7, Y49F6B.9, T25F10.4, F30A10.15, deb-1, srbc-13, T26C5.3, C02F5.3, nspe-8, F15H10.9, F14F9.3, sri-47,
srp-5, Y37E11AM.3, srh-2, T21E12.5, dpr-1, cest-25, K07A3.3, W06G6.21, F48F7.5, C04F6.7, kin-34, T07F12.4, egg-5, C14E2.11, eya-1, rft-2, Y64H9A.2, ZK84.4, T27C5.12, cepr-104.3, W09C2.10, ppw-1, acs-3, abu-9, EGAP5.1,
cpg-18, M01B2.8, F20G4.2, Y105E8A.28, fbxb-98, cip-2A, K11H12.7, bgnt-1.8, cogc-6, nhr-138, F53B7.4, hpa-1, C03H5.4, F22H10.2, rpb-4, C08F1.10, F54H12.4, T13C5.7, math-1, cest-9.2, C14C11.4, acr-11, spig-1, F13C5.1, F14F8.14,
srz-47, lron-15, cdc-42, VC5.2, Y45F10C.4, K05F6.10, vpat-1, C04E7.4, srx-47, Y48A5A.3, K02B9.3, H10D18.1, F55D12.6, str-69, mltn-8, ZC250.5, aps-2, D1022.5, R13H7.2, frm-3, R10F2.4, fbxa-24, Y76B12C.3, M88.4, irld-44,
C55C2.3, C06E7.4, F40G9.6, Y71G12B.13, Y57G11C.43, Y7A5A.20, str-43, nhr-166, scrm-2, srbc-68, C17E4.11, actl-1, clec-218, gasr-8, B0273.1, spe-48, grl-15, adbp-1, H05L14.1, C10G8.3, bbs-5, pole-3, spe-46, ZK666.8, F22G12.4,
B0252.3, F13D11.3, fbxb-116, F25E5.8, ZK792.7, ptc-3, tac-1, ZK1240.9, fbxa-197, brf-1, F10E9.2, htt-1, ZC449.2, Y44A6D.3, srg-27, tns-1, eif-3.K, lin-31, mrpl-34, ptr-14, srh-195, Y55F3AM.11, fbxb-40, F49E11.8, fah-1,
nssp-34, ZK1193.4, srh-83, F40A3.1, C44H9.7, C50E3.9, srbc-60, smg-2, dhsl-4, dbd-3, F52C9.3, Y54G2A.50, mtp-18, trx-1, F32G8.2, dyf-13, spp-21, immt-1, Y55D5A.1, CD4.11, T10H9.8, Y73C8C.10, F08D12.7, M195.2, F31F6.3,
C18H7.10, Y50D7A.13, arc-1, eps-8, sws-1, F56C4.2, spig-3, cwp-5, Y76G2A.2, zer-1, tag-267, Y73B3A.9, tmem-189, srbc-37, nduv-3, math-14, eef-1B.1, fbxc-19, T28F4.4, nhr-270, srw-22, B0034.4, F09F9.3, B0024.11, F28A10.8,
C24A11.5, sre-35, mecr-1, fbxa-163, famh-161, grl-13, F10C2.3, Y73B3A.4, srw-79, nhr-183, cest-24, C44F1.1, mans-4, flp-10, rict-1, irld-8, cwf-19L1, AH10.4, F57E7.4, clec-204, ZK185.2, rnp-1, mdt-21, mip-2, F13D12.10,
tag-138, mec-14, rabx-5, lmp-2, mex-5, ZK813.7, nhr-273, larp-5, best-21, C14F11.7, nhr-108, C48B4.12, C07B5.2, F55E10.1, C50D2.2, srg-58, Y45F3A.9, eakr-2, B0546.5, Y62H9A.14, F54B3.4, cup-5, spd-3, spig-10, unc-41,
nath-10, F55F8.2, pitr-3, tmem-17, fbxa-112, C01G10.14, srx-85, oac-4, pqn-71, R08H2.10, Y38E10A.14, D2045.5, ZC13.10, cpna-1, C27H5.2, apg-1, srz-24, mes-2, F22F1.3, slc-25A46, arrd-27, F57B10.8, F13B12.3, ccm-2, madf-2,
ZK813.3, C09E9.1, srt-73, ccch-5, Y62E10A.20, ZK1098.2, pals-40, Y50E8A.10, ddx-10, plp-2, nspg-11, C41D11.10, tin-10, W04G5.9, Y77E11A.7, H12I13.5, mmad-1, fbxb-1, srh-271, unc-22, frpr-4, ZC308.4, F56C3.8, gcna-1, K11H3.2,
try-7, Y6B3B.9, F31A3.3, ent-5, M01G4.1, vha-2, W08E12.9, xpo-7, C04H4.1, molo-1, Y46H3C.5, F21D5.9, Y43F8B.25, ZK973.11, hbl-1, ets-4, eri-9, F41G3.20, lin-53, F23C8.7, ZK262.20, anr-11, srw-98, ptps-1, rde-12,
ndus-8, C04G6.4, vha-10, H10D18.6, srj-57, Y17G9B.8, col-110, jun-1, smcr-8, R193.2, K04G2.7, str-15, clec-70, nhr-195, Y25C1A.13, mak-1, clec-225, F49F1.7, F14D7.14, yars-1, alr-1, C36A4.4, ntl-4, F22B5.5, C33A12.3,
kcc-2, F58H7.1, Y50D4B.6, pitr-2, F55G11.7, Y73E7A.1, lin-23, F36G3.1, H19J13.2, Y37E11AM.2, lron-6, rnf-145, K02E7.12, srbc-32, F55A11.6, ttr-9, mdt-4, F35E12.9, rsp-1, nas-5, Y113G7B.28, bath-21, tbc-13, Y22D7AL.7, aexr-3,
kin-4, gly-1, srd-1, nhr-85, plrg-1, C56E6.7, Y38H6C.25, B0365.9, srt-17, nlp-28, C16D2.3, Y48C3A.20, T02B11.8, top-3A, hrg-13, srj-25, F58E2.5, srz-79, lgc-28, K11G9.5, oac-40, lelo-1, pzls-1, bpnt-1, unc-130,
unc-50, pgph-1, F43E2.6, nkcc-1, nhr-233, C14E2.7, hsd-3, C01G8.1, ints-4, oac-3, cal-3, mrpl-54, Y17G9B.5, glb-32, sri-2, cyp-35A4, srlf-26, ced-4, rpb-8, str-119, drag-1, F32D8.14, Y62E10A.6, K02F2.5, glr-10,
nlp-82, F25A2.1, pmp-5, iglr-2, frm-2, tag-296, msp-76, T05D4.2, ssp-34, K02E11.9, K01A2.12, lgc-40, Y43F8B.11, C09D4.4, ptr-6, K07F5.7, K09F6.9, W05F2.7, F41C3.2, F08D12.2, lsy-27, F58A6.5, M02D8.5, srbc-56, nspg-7.2,
nhr-15, C44B7.11, fipr-13, cgef-1, K01A2.4, W04B5.1, srb-3, Y45G5AM.4, Y53C12A.3, grl-9, clp-10, T16G12.1, F44E2.10, nssp-25, haf-6, T07D10.3, ifa-3, sli-1, F21H7.2, F46G10.1, fipr-19, rev-1, grd-8, nspa-8, T25E4.2,
phb-2, ZK688.11, R02D5.6, W03F9.4, F10D7.5, F56H11.2, hip-1, fbxb-7, chhy-1, W04G5.5, acr-24, vwa-8, lag-1, C16C8.8, grd-11, cdk-4, F09F7.6, vab-15, K02E2.8, C10G11.6, mrpl-21, F44D12.6, F42A9.7, vab-1, nhr-221,
C44B7.5, str-4, T10E9.8, rec-1, Y38C1AB.7, tes-1, set-15, F16C3.1, npr-2, F46F5.4, irld-41, cgt-3, C36B7.6, C38C6.5, C14B1.7, bath-41, T26H5.4, sut-6, F07G11.7, mfsd-8.1, F47B7.3, C46H3.3, srt-45, F26E4.7, C30E1.3,
F25B5.5, fbxa-128, srw-15, vit-4, mrps-10, oig-1, srdf-2.1, srsx-29, otpl-8, T15H9.5, srh-269, K10F12.7, unc-96, T28C6.3, glh-3, btb-3, nlp-88, Y62H9A.8, ins-1, cyn-6, nhr-181, C30E1.4, Y48A6B.8, F42A9.3, clec-54,
ZC513.14, F19B2.5, ech-2, sym-1, slc-25A37, C08E8.11, Y32B12B.2, srbc-26, ger-1, pad-1, ZK616.8, ZC262.5, igdb-3, ent-6, gpa-9, mig-23, R11G1.1, dbd-2, vha-3, acr-16, F46B6.13, nlp-60, nhr-106, syx-17, cpd-1,
egl-45, sri-24, ucr-2.1, F02D10.3, zmp-1, Y41G9A.6, asp-14, Y49E10.25, sox-2, C09G1.4, F15B9.8, F54D5.7, B0432.11, col-124, T26E3.7, ugt-13, F40G12.9, F56C3.1, ercc-1, C16A11.2, col-114, R13A5.15, flp-1, sulp-6, F53A2.3,
zig-13, Y106G6D.2, atp-2, R08D7.5, W05H9.4, srw-89, F52G3.1, T07F8.1, C31H1.2, unc-16, T05H4.4, R13H9.6, Y54G2A.10, dkc-1, agt-1, C23H5.11, ttbk-3, C33H5.16, F28B1.3, lim-7, fozi-1, C50E3.12, C53D6.7, T27F6.10, citk-1,
R11G1.2, F56A11.5, F56H11.6, ZK686.3, exc-4, asah-1, F47F2.1, gnrr-5, Y97E10AR.8, R11D1.1, gtnt-2, snrp-40.2, nep-5, T27E7.3, zif-1, F58A4.6, vha-14, sysm-1, K02A2.5, H23L24.1, adt-3, spig-14, frm-4, ins-22, ugt-30,
F57A10.4, pbs-5, C10C5.4, T20G5.8, glct-2, M03F4.4, ugt-58, col-88, Y59C2A.3, Y54E10A.13, spe-51, gtnt-54, glc-2, mrpl-47, T12A7.7, F22D3.5, amdh-1, tir-1, F46B6.5, M01B12.4, F12A10.1, klu-1, gfi-2, K07F5.14, F07C3.3,
ZC373.3, srh-297, ekl-1, gtnt-9, srx-104, fbxb-9, emb-30, bir-2, F32H5.3, ncx-8, F27D9.3, pfd-6, col-7, vet-1, T06A10.2, sna-3, let-19, kcc-3, clec-240, wshc-5, nlp-31, hil-1, F47G6.3, chil-28, yif-1,
sto-4, igdb-2, R10D12.1, C53A5.17, M151.7, F52G3.5, ints-11, sol-1, T21E3.2, lsy-13, tomm-40, pah-1, Y48G1C.8, coq-5, srj-23, skr-8, Y50D4C.5, F46B3.15, F37A4.6, hpo-28, hcp-3, str-160, Y6B3B.3, T22B2.3, nssp-63,
sri-26, nas-2, fbxc-23, F54B11.5, T13C5.3, K09F6.4, noah-2, C44B11.1, K04G7.1, cni-1, fipr-28, Y37E11AL.3, C40H1.7, trx-4, bli-6, ssp-10, Y51H7BR.8, sec-8, pgs-1, tre-4, ceh-57, cyn-3, nhr-132, D1081.3, F20D6.10,
T28B4.2, inx-14, mvb-12, F21A3.4, srh-172, cpt-1, F25B4.7, K04A8.3, F47G9.4, F36A2.2, nhr-155, F36D1.4, F19C7.2, ZK354.8, rpl-26, cas-1, sec-61.A, K09E9.7, ptr-17, Y53H1A.7, srx-9, tag-96, gon-2, BE10.1, ZK285.2,
ins-28, srbc-29, clec-2, F54B8.1, D2030.7, C39D10.11, lgc-37, C30A5.4, lad-2, T07G12.2, F10G7.5, B0546.4, F23B12.1, srbc-58, scl-1, lst-6, snpc-1.1, ZK1225.1, E03G2.1, isp-1, fut-6, cest-5.2, F35C11.2, Y26D4A.3, R05D8.11,
F52E4.5, idpp-7, T10E9.6, mig-22, R03H10.4, acs-23, his-71, etc-1, C17H12.8, C14A4.13, cpx-1, T28B8.4, B0361.3, lec-8, xxxp-1, gut-2, sma-6, suds-3, T25D3.4, srg-30, gadr-2, R08D7.7, srbc-57, str-114, edc-3,
dld-1, sri-11, npp-18, srh-217, toe-1, wdr-83, fath-1, arrd-21, nrfl-1, clec-246, ztf-8, Y73B3A.7, T05B11.7, pigw-1, F13H10.8, ngn-1, Y110A7A.9, elo-9, ins-7, K06H6.6, taf-11.2, clec-41, attf-2, F52H2.5, cyp-33D1,
sqv-3, srh-97, ZK930.4, F38A1.13, T08D2.2, fbxb-108, F35C8.5, tmem-184, F40G9.19, T26E4.9, npp-22, maph-1.2, clec-43, T28A8.3, W04H10.2, C18B2.4, gtnt-56, Y73E7A.6, fbxa-48, F48F5.6, Y37H2C.4, JC8.16, sru-15, srbc-75, col-58,
pals-10, eea-1, rpl-37.2, C08B6.2, W04G5.3, F47C12.12, H25P19.1, F17A9.5, C10A4.1, srm-3, txdc-12.2, lips-7, C34B7.1, cng-3, mls-2, ppk-1, gldi-2, F30H5.3, srz-90, C06A5.12, irld-39, R10F2.6, ndx-2, C13C4.8, col-20,
F53H4.4, F09E5.11, pals-7, T23G5.2, shc-3, fbxa-181, K08E7.8, C55A1.9, srg-36, swp-1, swt-5, uso-1, Y43E12A.3, fbxc-20, clec-100, dur-1, sqd-1, sel-12, warf-1, F55G11.6, F28F8.7, F10D11.5, F56B3.11, srz-53, B0024.15,
Y57A10A.7, bckd-1B, pgap-2, cutl-17, ZK795.3, rnp-5, C54F6.16, B0310.3, gck-1, spia-1, fut-5, C01B10.44, R09E10.13, sru-20, sdz-21, Y71H2AM.6, K08C9.1, T19B10.5, Y59E9AR.8, F31F4.17, F35H10.6, str-20, F02C12.2, spe-12, str-64,
C50F4.12, sucg-1, F46B3.9, T14G8.2, gpc-1, C25E10.16, srx-137, kca-1, phat-1, srx-36, dad-1, arrd-7, F18H3.4, str-28, T02B11.6, lin-5, W02D7.6, H01G02.3, col-168, spin-1, T05E12.6, pho-11, W07G4.1, cdh-3, F47B10.9,
ZK105.3, Y66D12A.13, Y48G1BM.7, F54C1.1, daf-14, pmp-1, nhr-39, lin-61, tni-3, btb-2, Y47G6A.9, acin-1, srab-18, K04F1.9, Y50C1A.2, sra-11, pals-3, C50H2.5, Y47D7A.6, srh-258, W06D11.5, Y104H12D.2, F54C8.1, C01G6.3, swah-1,
K08C9.2, fipr-17, F57B9.8, cest-4, R01E6.7, clec-119, Y61A9LA.3, T23B12.6, srd-36, mec-17, wshc-2, clh-5, T08G5.1, leo-1, fbxa-224, K04F10.1, gcy-5, F37H8.2, Y19D2B.2, C30G7.4, cpsf-3, fbxa-179, srbc-19, C16C8.16, F15D3.5,
F35H10.10, ZK1037.6, srh-77, nssp-51, C11D2.4, Y73B6BL.20, lap-1, gpap-1, Y41D4A.6, C30G12.4, srx-116, F43C11.11, nhr-173, C23G10.1, nlp-58, F26F4.6, C33G3.4, npr-22, pals-8, Y105C5A.1269, asb-1, mrp-2, C01G12.7, AH6.17, C32D5.8,
bub-3, zhp-1, slc-25A18.2, pho-14, C06E2.1, F56A4.11, rga-2, fip-2, dars-2, C43E11.5, atf-4, srh-228, sec-22, C49H3.3, dpy-18, sde-2, T27A1.2, irld-65, F25B3.2, C18H7.4, F29C6.1, nlp-59, srz-99, Y9C9A.5, K08C7.1,
hot-2, Y6D1A.2, lys-6, srw-138, lin-32, Y71F9B.15, F55G1.1, wago-4, sra-23, ptr-16, C17H12.11, mus-101, Y39G10AL.1, emb-4, lin-22, acdh-13, W03F9.1, T12D8.10, ehn-3, sql-1, math-49, F45H10.2, cut-4, fnci-1, T28D9.4,
Y79H2A.2, F16D3.6, F01G4.4, F41C3.7, C02F5.12, R07E3.1, hrpa-1, set-28, rac-2, nhr-185, rrsr-1, fbxa-20, str-244, srx-60, D1014.4, R09H10.5, srz-4, F36H9.2, C49A9.3, C05B5.1, C13B4.1, K01A6.5, K02E11.3, sup-46, ZK546.4,
D2045.7, mut-7, T04D3.5, plc-4, vps-37, Y47H9C.15, Y59A8B.19, str-46, col-36, C27D8.2, par-2, Y47D3A.5, sqt-3, T04C9.1, fbxa-210, cfim-2, fbxb-69, T23E1.2, ops-1, F40F12.9, maea-1, K09E4.4, mdt-27, F45H10.5, msp-38,
F54C8.6, nsun-4, asg-1, nhr-78, Y62H9A.1, srx-26, dhs-20, mnat-1, K05F1.9, isy-1, gck-2, K09E9.4, ears-1, mrpl-37, C56G3.2, F54B11.7, K11D2.1, F44E5.3, F13H8.12, R07B1.13, czw-1, pir-2, C38C3.7, rbd-1, ani-2,
K07E8.7, ZK675.4, C08F11.10, ubc-23, K01B6.3, del-8, avr-15, F56D3.1, txt-7, gpa-4, F21C3.7, syp-1, T22F7.3, F55D12.5, T06H11.5, fhod-1, srh-60, ile-2, acd-3, C41G6.12, F52E1.14, hal-2, col-137, srz-83, set-25,
ZK512.4, Y71H2AL.2, ttr-14, fbxb-86, npp-21, dmsr-8, spex-3, T28A11.16, F49H12.7, lin-15A, T28A11.22, F55C9.6, Y53G8AM.4, dlc-1, mdt-29, C55A6.11, dhs-18, oat-1, B0034.7, Y54E2A.7, F57G12.2, E02H1.1, tbx-31, grd-10, F09G8.7,
Y49E10.10, tbce-1, T09D3.9, cdr-6, H10E21.5, srh-98, egl-47, acp-6, dbd-14, F44B9.9, folt-3, srx-67, ech-5, srw-54, ZK287.7, F36A2.12, gmeb-2, F09C6.14, F41E7.9, fbxb-71, lron-13, Y75B8A.6, K09F6.7, cyp-33C7, nap-1,
ergi-3, cdh-8, ahcy-1, vha-7, ugt-34, unc-79, C01H6.8, nasp-1, F38E9.1, ucp-4, glb-6, W03B1.3, rgs-3, asp-6, mul-1, grl-22, Y60A3A.25, cest-1.1, W03D8.8, K08H2.2, F26F2.4, dhs-4, ttr-55, C25F9.13, C28D4.10,
K10D6.3, col-39, C36B7.5, T08G2.2, T25B6.5, srh-304, let-526, Y47G6A.13, Y54E5A.5, ocr-1, K09C4.6, F54C9.3, ilys-6, vha-16, T23G7.3, ogt-1, ced-5, exl-1, srj-16, C06C3.12, C27H5.6, daz-1, ttc-1, fipr-16, F28C1.3,
Y43F8B.29, Y38C1BA.1, ptr-2, F46B6.4, C15C8.4, C55B6.4, nssp-23, lig-4, adh-5, str-23, mel-26, snt-3, B0228.8, pcf-11, oct-1, T19B10.12, C15H9.3, cdc-37, nprl-2, Y62E10A.3, Y32F6A.4, K09B11.4, cle-1, tbx-37, ubc-24,
H12I13.2, ttll-9, Y52B11A.8, dsl-4, C50H11.13, msrp-1, ZK1086.3, srv-19, slc-17.2, R02F2.1, B0205.14, B0416.3, srb-9, C13A2.9, arl-6, Y65B4A.4, Y94H6A.7, nhr-247, srd-46, srx-97, T13F2.4, dbd-7, F59A1.12, B0348.2, C17F3.1,
fbxb-48, tsp-7, C06A1.7, str-159, str-224, F35G2.3, ivns-1, gur-5, clec-185, E02H4.4, ife-2, F59B2.14, Y43F8C.7, R155.4, srsx-19, tag-322, srx-23, zfp-3, rmif-2, tofu-4, ndnf-1, fil-2, mec-6, srg-67, nhr-172,
nsf-1, C34F11.8, dhhc-8, C27A7.3, F57C2.5, F22B5.10, tass-1, sqst-4, W05G11.2, sma-3, acr-18, gtr-1, C27F2.7, H13N06.2, ZK682.7, rgs-8.2, nlp-10, fig-1, trpp-3, T28C6.5, F58F9.11, C16A11.4, dsh-1, bath-2, F11C1.4,
Y40C5A.4, col-174, Y56A3A.22, R09F10.8, aex-1, F22B5.4, T01B10.5, C08F8.3, mct-1, par-1, Y53F4B.27, F42G2.5, Y1B5A.1, thum-1, K07C11.8, F53F4.18, K08F4.3, C18A3.7, T06A10.106, srh-264

Transcription factor: lim-4 (LIM/homeobox protein lim-4)
